# BROMPERIDOL

Organism: Homo sapiens
Source: Probes & Drugs

Targets (30):
- CHRM3 (cholinergic receptor muscarinic 3): biochemical pActivity 4.92
- SLC6A2 (solute carrier family 6 member 2): biochemical pActivity 5.31
- HTR2B (5-hydroxytryptamine receptor 2B): cellular pActivity 5.14
- CHRM5 (cholinergic receptor muscarinic 5): biochemical pActivity 5.32
- DRD1 (dopamine receptor D1): biochemical pActivity 6.22
- HRH1 (histamine receptor H1): biochemical pActivity 5.01
- ADRA2A (adrenoceptor alpha 2A): cellular pActivity 4.7
- ADRA2C (adrenoceptor alpha 2C): biochemical pActivity 5.1
- DRD2 (dopamine receptor D2): antagonist; biochemical pActivity 7.66; drug target
- SLC6A3 (solute carrier family 6 member 3): biochemical pActivity 5.19
- DRD4 (dopamine receptor D4): biochemical pActivity 7.32
- SLC6A4 (solute carrier family 6 member 4): biochemical pActivity 5.57
- HTR1A (5-hydroxytryptamine receptor 1A): cellular pActivity 5.92
- ADRA1A (adrenoceptor alpha 1A): cellular pActivity 6.55
- CHRM4 (cholinergic receptor muscarinic 4): biochemical pActivity 5.77
- EIS: biochemical pActivity 6.45
- CHRM1 (cholinergic receptor muscarinic 1): biochemical pActivity 4.7
- ADRA2B (adrenoceptor alpha 2B): biochemical pActivity 4.82
- OPRK1 (opioid receptor kappa 1): biochemical pActivity 5.0
- DRD3 (dopamine receptor D3): biochemical pActivity 7.39
- CYP1A2 (cytochrome P450 family 1 subfamily A member 2): biochemical pActivity 5.3
- AMPC: biochemical pActivity 5.1
- KCNH2 (potassium voltage-gated channel subfamily H member 2): biochemical pActivity 6.64
- GHSR (growth hormone secretagogue receptor): biochemical pActivity 5.16
- OPRM1 (opioid receptor mu 1): biochemical pActivity 5.7
- CYP2D6 (cytochrome P450 family 2 subfamily D member 6 (gene/pseudogene)): biochemical pActivity 5.4
- NR1I2 (nuclear receptor subfamily 1 group I member 2): biochemical pActivity 5.43
- CYP3A4 (cytochrome P450 family 3 subfamily A member 4): biochemical pActivity 5.0
- CHRM2 (cholinergic receptor muscarinic 2): biochemical pActivity 5.74
- HTR2A (5-hydroxytryptamine receptor 2A): cellular pActivity 5.75
